Macacine alphaherpesvirus 1 capsid triplex subunit 2 (gene: UL18)
Homo sapiens, Enrichr library Virus-Host PPI P-HIPSTer 2020

Set type: human proteins that interact, or are predicted to interact, with a virus or viral protein
Resource: http://phipster.org/

Genes (14):
AHCY ALAS2 ATM ESR1 GRB2 PAICS SRC STAT1 STAT3 YWHAB YWHAE YWHAG YWHAQ YWHAZ
